Organism: Rattus norvegicus
Source: Alliance of Genome Resources disease annotations
Evidence codes: IEA electronic annotation

Associated genes (10):
- Clcn1 (chloride voltage-gated channel 1): implicated via orthology, IEA based on CLCN1 (Hsa), Clcn1 (Mmu)
- Msto1 (misato mitochondrial distribution and morphology regulator 1): implicated via orthology, IEA based on mst (Dme)
- Myh13 (myosin heavy chain 13): implicated via orthology, IEA based on Mhc (Dme)
- Myh15 (myosin, heavy chain 15): implicated via orthology, IEA based on Mhc (Dme)
- Myh3 (myosin heavy chain 3): implicated via orthology, IEA based on Mhc (Dme)
- Myh4 (myosin heavy chain 4): implicated via orthology, IEA based on Mhc (Dme)
- Myh6 (myosin heavy chain 6): implicated via orthology, IEA based on Mhc (Dme)
- Myh7 (myosin heavy chain 7): implicated via orthology, IEA based on Mhc (Dme)
- Myh7b (myosin heavy chain 7B): implicated via orthology, IEA based on Mhc (Dme)
- Scn4a (sodium voltage-gated channel alpha subunit 4): implicated via orthology, IEA based on SCN4A (Hsa)

Disease: myotonia congenita
A muscle tissue disease that is characterized by slow muscle relaxation associated with hyperexcitation of the muscle fibres.
Identifier: DOID:2106
Synonyms: Batten Turner congenital myopathy; Congenital Myotonia; Generalized Myotonia; Generalized Myotonias; myotonia levior; Thomsen and Becker disease
Parent terms: is a physical disorder; is a congenital myopathy; is a myotonic disease; is a Nervous System Heredodegenerative Disorders
Child terms with annotated genes: Becker disease (1); Thomsen disease (1)
